CENPT human tf ARCHS4 coexpression
Homo sapiens, Enrichr library ARCHS4 TFs Coexp

Set type: genes whose expression correlates most with the named gene across public RNA-seq samples
Resource: http://amp.pharm.mssm.edu/archs4

Genes (299):
MED15 LMF2 LDLRAP1 ACADVL EIF3G POLD1 GATA1 MIGA2 PRRC2A IDH2 EMD OAZ1 MAP3K7CL IGSF8 ABC13-47488600E17.1 RASGRP2 CXXC1 CIC FAAP100 KLHL17 XAB2 TMEM109 SCGB1C1 STK25 DGKZ
CAMTA2 NR1H2 RNF166 TBL3 SDF4 TYK2 MED16 RPUSD1 CHTF18 CARD19 GGT7 UBA7 CFAP410 RBM42 BTBD2 TEPSIN TAGLN2 ACIN1 SHARPIN CCNL2 UNC13D DAPK3 CMTM5 UBALD1 RP11-514P8.6
BSG H1-10 TRMT2A ATG4B FUS ENGASE CSNK1G2 USP19 RTEL1 WDR6 KMT2B DBNL FPGS ARHGAP4 ANAPC2 E4F1 CABIN1 SELENOV CPSF1 SRRT FAM193B ARFGAP1 ACY3 RNF167 TELO2
EWSR1 SUPT5H TNK2 CHERP SLC39A3 MTA1 GAK SYMPK PNKP NUCB1 DUS3L SIRT6 GTPBP6 TMEM94 RIC8A WBP2 SKIC2 IKBKG ZNF276 TSC22D4 RASD1 STXBP2 PTPN18 MAPK8IP3 STX16
HDAC7 RBM14 TMC8 LENG8 KAT2A SCAF1 TP53I13 PPP1R9B TAFAZZIN GIGYF1 TREML1 RUFY1 RASAL3 TAB1 NDOR1 GGA3 TCIRG1 MICAL1 STUB1 CLASRP PKN1 LAT TMC6 RALY DNM2
MAN2A2 AP1G2 SGSM2 FZR1 UBA52P5 COPE STRN4 SAFB FHIP2B SF1 DUS1L PTBP1 SCAP TUBGCP6 TRAPPC1 MXD4 EML3 MAZ MAN2C1 ZNF598 ZMIZ2 ACAP3 CCND3 CALCOCO1 ZDHHC8
RAVER1 NEURL4 TMEM259 RUSF1 LAMTOR1 ATP13A1 PFKL ZNF512B DCAF15 DDX11L10 LZTR1 EDC4 PPP6R2 WASH5P CIRBP MRPL4 ZNF692 STK11 TAF6 SART1 KIFC2 CTDSP1 ULK3 AP2M1 OSBPL5
POLRMT PPP6R1 CDC37 CLCN7 CYP4F29P CDK5RAP3 DRAP1 GLI4 WASH3P ARL6IP4 LDB1 SCAND1 MAF1 IDUA BBLN SCGB1C2 CAPN15 NFE2 USF2 RP11-343C2.11 AUP1 UBE2J2 LY6G6F MOGS SUN2
REXO1 CCAR2 RASA3 POLL SIN3B WASH6P INO80E ANTKMT ULK1 NELFB ADCY3 CYBA PPBPP2 RNF44 PILRB TAOK2 LRCH4 ARHGEF1 CNTROB PIGQ MINK1 ABHD17A NPEPL1 PPP1R12C INTS11
SH2B1 ARHGAP45 DCTN1 SCRIB FERMT3 SHKBP1 ATXN2L MLF2 DDX11L9 U2AF2 GDI1 YIF1B FASTK ARF5 ARHGDIA SRRM2 RAB11B SBF1 NUBP2 RFNG GTF3C5 ATP2A3 SELENOO SEPTIN6 PBXIP1
PIEZO1 INPPL1 SF3A2 TMEM175 DENND4B HMG20B SPSB3 GRK2 SGSM3 FAM133DP SNAPC4 NDUFV1 HSF1 AKAP8L DOK2 SNRNP70 P2RX1 HGS MAX LIMD2 CNPPD1 USP20 SLC1A7 WASH7P ARF1
EGLN2 LRRC14 DENND1C CFL1 PRR14 SMPD4 AP5Z1 CHKB PGGHG SH3GLB2 TAF1C WASH2P DOK1 TACC3 TNFRSF14 AKAP17A TRABD HDAC10 SLC75A1 RTEL1-TNFRSF6B CIZ1 DPP7 RASSF1 INTS1
